Organism: Homo sapiens
Source: miEAA, NPInter mature

microRNAs (160):
hsa-miR-491-3p, hsa-miR-34a-3p, hsa-miR-515-3p, hsa-miR-217-5p, hsa-miR-455-3p, hsa-miR-494-3p, hsa-miR-520d-3p, hsa-miR-5195-3p, hsa-miR-6893-3p, hsa-miR-4735-3p, hsa-miR-199a-5p, hsa-miR-23b-3p, hsa-miR-9-3p, hsa-miR-125a-3p, hsa-miR-1226-3p, hsa-miR-6835-3p, hsa-miR-29a-5p, hsa-miR-3118, hsa-miR-138-2-3p, hsa-miR-153-3p, hsa-miR-505-3p, hsa-miR-891b, hsa-miR-330-3p, hsa-miR-96-3p, hsa-miR-518a-3p,
hsa-miR-1322, hsa-miR-181d-5p, hsa-miR-874-3p, hsa-miR-1279, hsa-miR-3121-3p, hsa-miR-522-3p, hsa-miR-362-5p, hsa-miR-708-3p, hsa-miR-433-3p, hsa-miR-507, hsa-miR-4269, hsa-miR-7-1-3p, hsa-miR-542-3p, hsa-miR-302a-3p, hsa-miR-181b-5p, hsa-miR-199b-3p, hsa-miR-199b-5p, hsa-miR-181a-3p, hsa-miR-1281, hsa-miR-29b-2-5p, hsa-miR-3137, hsa-miR-7-2-3p, hsa-miR-4307, hsa-miR-454-3p, hsa-miR-346,
hsa-miR-106a-3p, hsa-miR-579-3p, hsa-miR-548k, hsa-miR-493-3p, hsa-miR-573, hsa-miR-623, hsa-miR-524-3p, hsa-miR-548p, hsa-miR-301a-3p, hsa-miR-603, hsa-miR-425-3p, hsa-miR-23a-3p, hsa-miR-196a-3p, hsa-miR-152-3p, hsa-miR-890, hsa-miR-145-3p, hsa-miR-527, hsa-miR-212-5p, hsa-miR-18b-3p, hsa-miR-486-3p, hsa-miR-129-2-3p, hsa-miR-222-3p, hsa-miR-144-3p, hsa-miR-1914-3p, hsa-miR-935,
hsa-miR-370-3p, hsa-miR-342-3p, hsa-miR-4330, hsa-miR-373-3p, hsa-miR-219a-5p, hsa-miR-760, hsa-miR-300, hsa-miR-548c-3p, hsa-miR-181c-3p, hsa-miR-30b-3p, hsa-miR-140-3p, hsa-miR-502-5p, hsa-miR-134-5p, hsa-miR-34c-3p, hsa-miR-106b-3p, hsa-miR-4262, hsa-miR-636, hsa-miR-338-3p, hsa-miR-1264, hsa-miR-2115-3p, hsa-miR-448, hsa-miR-501-3p, hsa-miR-410-3p, hsa-miR-28-3p, hsa-miR-130a-3p,
hsa-miR-1244, hsa-miR-1206, hsa-miR-329-3p, hsa-miR-582-3p, hsa-miR-335-3p, hsa-miR-383-5p, hsa-miR-545-3p, hsa-miR-4311, hsa-miR-139-3p, hsa-miR-557, hsa-miR-4782-5p, hsa-miR-4277, hsa-miR-3175, hsa-miR-506-3p, hsa-miR-376b-3p, hsa-miR-744-3p, hsa-miR-3163, hsa-miR-452-3p, hsa-miR-4260, hsa-miR-361-3p, hsa-miR-633, hsa-miR-297, hsa-miR-18a-3p, hsa-miR-30d-3p, hsa-miR-450b-3p,
hsa-miR-429, hsa-miR-4254, hsa-miR-1207-3p, hsa-miR-596, hsa-miR-199a-3p, hsa-miR-379-3p, hsa-miR-1249-3p, hsa-miR-488-3p, hsa-miR-936, hsa-miR-129-5p, hsa-miR-296-3p, hsa-miR-103a-2-5p, hsa-miR-889-3p, hsa-miR-4257, hsa-miR-30e-3p, hsa-miR-101-3p, hsa-miR-190a-5p, hsa-miR-132-3p, hsa-miR-876-3p, hsa-miR-3129-5p, hsa-miR-590-3p, hsa-miR-561-3p, hsa-miR-376a-3p, hsa-miR-183-3p, hsa-miR-223-3p,
hsa-miR-125b-1-3p, hsa-miR-34b-3p, hsa-miR-421, hsa-miR-628-3p, hsa-miR-190b-5p, hsa-miR-2116-3p, hsa-miR-551b-3p, hsa-miR-186-3p, hsa-miR-224-3p, hsa-miR-548u

microRNA set: SORBS2
